Disease: thanatophoric dysplasia
Species: Xenopus laevis
Database: Alliance of Genome Resources disease annotations
Description: An osteochondrodysplasia that results in short arms and legs with excess folds of skin.
Identifier: DOID:13481
Synonyms: Thanatophoric Dwarfism; Thanatophoric Dwarfisms; thanatophoric dysplasias; thanatophoric short stature
Parent terms: is a osteochondrodysplasia; is a achondroplasia; is a Infant, Newborn, Diseases; is a Congenital Limb Deformities
Child terms with annotated genes: Torrance type platyspondylic dysplasia (2)
Evidence codes: IEA electronic annotation

Associated genes (2):
- fgfr3.S (fibroblast growth factor receptor 3 (achondroplasia, thanatophoric dwarfism) S homeolog): implicated via orthology, IEA based on FGFR3 (Hsa)
- fgfr3.L (fibroblast growth factor receptor 3 (achondroplasia, thanatophoric dwarfism) L homeolog): implicated via orthology, IEA based on FGFR3 (Hsa)

Further genes annotated to more specific terms (2):
col2a1.S, col2a1.L
